MUC2
Homo sapiens, Harmonizome dataset Pathway Commons Protein-Protein Interactions

mucin 2, oligomeric mucus/gel-forming. This gene encodes a member of the mucin protein family. Mucins are high molecular weight glycoproteins produced by many epithelial tissues. The protein encoded by this gene is secreted and forms an insoluble mucous barrier that protects the gut lumen. The protein polymerizes into a gel of which 80% is composed of oligosaccharide side chains by weight. The protein features a central domain containing tandem repeats rich in threonine and proline that varies between 50 and 115 copies in different individuals. Alternatively spliced transcript variants of this gene have been described, but their full-length nature is not known. [provided by RefSeq, Jul 2008] (NCBI Entrez Gene Database, 4583)

Link: http://www.ncbi.nlm.nih.gov/gene/4583
Set type: interacting protein
Association: protein-protein associations from low-throughput or high-throughput protein-protein interaction data
Measurement: association by data aggregation

Genes (154):
HSPA9, VPS51, EEF1G, PTGDS, FLNB, PMS2, GSTP1, ST6GAL1, GCNT3, GCNT4, AP1B1, ATP2A3, RAD23B, TMSB4X, SNX9, CKB, TRIM23, IL20RA, B4GALT6, EEF2, SORL1, GALNT15, LGALS4, PLEKHM1, EXOC3,
EPS8, ACO2, GALNT12, NCF4, REPS1, GALNT10, ARAF, SERPINF1, RRBP1, LRRFIP2, ACER3, ACTG2, GALNTL6, GALNT18, ST3GAL4, IGKC, CLIC1, CUTA, ACTG1, GALNT16, GALNT17, ATAD3A, QTGAL, CKAP4, C1GALT1C1,
DES, C1GALT1, COPA, ABHD16A, DDX47, MUC13, EIF2A, MLH1, MS4A5, GALNT8, GALNT9, NDUFS8, TAGLN, NT5C3B, ST6GALNAC3, TXN2, GNAI2, GALNT7, CLTA, RPS2, NDFIP2, PLD2, SH3BGRL2, CDH1, PLEKHA6,
ST6GALNAC2, B3GNT5, B3GNT8, ZER1, SVIL, PTP4A2, ABCC3, FLNC, NONO, GCNT7, GALNT6, B3GNT3, VAMP8, PARVA, ST3GAL1, SEC61A1, B3GNT7, TMOD3, B3GNT4, PLPP2, FLOT2, GALNT4, FCGBP, GALNT13, TPRG1L,
SELENBP1, HSD17B3, ALDOA, GALNT14, GCNT2P1, B3GNT6, B3GNT9, GALNTL5, UBC, GALNT11, HCLS1, GNA11, ST3GAL2, CAPN5, CEP170, CTSB, B3GNT2, RPS5, B4GALT5, ST6GALNAC4, CLINT1, RAPGEFL1, DAB2, CD59, ASS1,
GALNT2, SLC25A23, PARP12, AIFM1, STAP2, GALNT1, GABARAP, CFTR, RPS16, MYL6, GALNT5, GCNT1, CAB39L, ANXA6, ANXA2, SQSTM1, AGR2, IL1RAPL1, NDRG1, ELP6, SPTAN1, FBXO32, TPM3, PTPRH, APRT,
GALNT3, EPCAM, MAP2K6, ST3GAL3
